# spondyloepimetaphyseal dysplasia, di rocco type

Organism: Homo sapiens
Source: GenCC gene-disease validity submissions

Genes (1):
- UFSP2 (UFM1 specific peptidase 2): strong (autosomal dominant, PanelApp Australia) PMID:26428751 PMID:28892125

Identifier: MONDO:0060702
